resistance to chemicals: decreased (cerulenin)
Candida albicans SC5314, Candida Genome Database phenotype annotations

Parent terms: is a resistance to chemicals: decreased

Genes whose perturbation gives this phenotype (3):
- FAS1 (tetrafunctional fatty acid synthase subunit): null, heterozygous diploid, competitive growth PMID:17604452
- MDR1 (Mdr1p): null, homozygous diploid, classical genetics PMID:11709317
- ERG24 (delta(14)-sterol reductase): null, homozygous diploid, classical genetics PMID:11897574
